# cellular aldehyde metabolic process

Organism: Homo sapiens
Source: Harmonizome dataset GO Biological Process Annotations 2015
Set type: biological process

The chemical reactions and pathways involving aldehydes, any organic compound with the formula R-CH=O, as carried out by individual cells. (Gene Ontology, GO_0006081)

Genes (55):
IDH1 AGXT2 PARK7 H6PD G6PD ALDH8A1 RPE65 ALDH1A2 ADH5 ALDH7A1 GLYR1 TALDO1 PDXP ALDH3A2 HOGA1 AKR7A3 ALDH3A1 AGXT GPI AKR1A1 ALDH9A1 HAO1 ALDH1A1 RDH10 AKR1C1
AKR1C3 KDM3A PGLS PGD RDH11 RPIA ESD TPI1 RPEL1 RELA BCO1 RBP4 HIBADH PNPO DAO ALDH3B1 CYP1B1 PDXK SDR16C5 TKT AKR1B10 SHPK GLO1 ALDH1A3 BCO2
IDH2 GRHPR ADH4 RPE AKR7A2

Link: http://amigo.geneontology.org/amigo/term/GO:0006081
